Organism: Mus musculus
Source: Mouse Genome Informatics, Mammalian Phenotype annotations of single-gene genotypes

Genes whose perturbation gives this phenotype (4):
- Dvl1 (dishevelled segment polarity protein 1): Dvl1<tm1Awb>/Dvl1<tm1Awb> PMID:9298901
- Grin1 (glutamate receptor, ionotropic, NMDA1 (zeta 1)): Grin1<tm1Bhk>/Grin1<tm1Bhk> PMID:10481908
- Jakmip1 (janus kinase and microtubule interacting protein 1): Jakmip1<tm1(KOMP)Vlcg>/Jakmip1<tm1(KOMP)Vlcg> PMID:26627310
- Arhgap32 (Rho GTPase activating protein 32): Arhgap32<tm1Taki>/Arhgap32<tm1Taki> PMID:26979507

Phenotype: abnormal huddling behavior
any anomaly in the tendency of a group of mammals to congregate together maintaining close body contact
Identifier: MP:0021117
Synonyms: abnormal huddling behaviour
Parent terms: is a abnormal social/conspecific interaction behavior
